Organism: Bos taurus
Source: Gene Ontology annotations
Aspect: biological process
Evidence codes: IEA electronic annotation; ISS sequence or structural similarity

Genes annotated directly (3):
- NR4A1 (nuclear receptor subfamily 4 group A member 1): involved in, ISS
- NR1D1 (nuclear receptor subfamily 1 group D member 1): involved in, ISS
- SGPP2 (sphingosine-1-phosphate phosphatase 2): involved in, IEA

Further genes annotated to more specific terms (1):
PTPRN

GO term: regulation of type B pancreatic cell proliferation
Any process that modulates the frequency, rate or extent of type B pancreatic cell proliferation.
Identifier: GO:0061469
Parent terms: is a regulation of epithelial cell proliferation
Regulates: regulates type B pancreatic cell proliferation
Child terms with annotated genes: positive regulation of type B pancreatic cell proliferation (1)
